Organism: Homo sapiens
Source: Harmonizome dataset HMDB Metabolites of Enzymes
Set type: metabolite
Association: protein-metabolite associations by manual literature curation
Measurement: association by literature curation

Genes (34):
APOA4, LIPC, CPT1A, MOGAT1, APOC3, DGAT2, CES1, MTTP, PLB1, CD36, APOE, PNLIP, MGLL, MOGAT3, PNPLA3, P4HB, PNLIPRP1, SLC27A1, PNPLA4, APOA5, MOGAT2, PNLIPRP2, LIPA, LIPG, LIPF,
APOA1, DGAT1, CEL, CPT1B, LPL, CETP, APOB, LIPE, CPT2

Gene set: TG(16:0/22:6(4Z,7Z,10Z,13Z,16Z,19Z)/22:6(4Z,7Z,10Z,13Z,16Z,19Z))
Link: http://www.hmdb.ca/metabolites/HMDB44639
